Organism: Macaca mulatta
Source: Gene Ontology annotations
Aspect: biological process
Evidence codes: IEA electronic annotation; ISS sequence or structural similarity

Genes annotated directly (2):
- OXGR1 (oxoglutarate receptor 1): involved in, IEA
- UTS2R (urotensin 2 receptor): involved in, ISS

GO term: positive regulation of vascular associated smooth muscle contraction
Any process that activates or increases the frequency, rate or extent of vascular smooth muscle contraction.
Identifier: GO:1904695
Synonyms: positive regulation of vascular smooth muscle contraction; up regulation of vascular smooth muscle contraction; up-regulation of vascular smooth muscle contraction; upregulation of vascular smooth muscle contraction
Parent terms: is a regulation of vascular associated smooth muscle contraction; is a positive regulation of vasoconstriction; is a positive regulation of smooth muscle contraction
Regulates: positively regulates vascular associated smooth muscle contraction
